# HP_TIP_TOE_GAIT

Organism: Homo sapiens
Source: MSigDB 2026.2.Hs, Human Phenotype Ontology

Tip-toe gait. An abnormal gait pattern characterized by the failure of the heel to contact the floor at the onset of stance during gait. [PMID:24757457, PMID:26709689]

Members (97):
ADSS1, COL6A1, TARDBP, ITPR3, NT5C2, SPG11, PNPLA8, COASY, PEX16, FKTN, HARS1, GNE, UBQLN2, DDHD2, PLAAT3, SLC39A14, FUS, GNPTAB, KIF1C, LMX1B, ATP13A2, SPTLC1, TAF4, RNU5B-1, DYSF,
FKRP, B4GALNT1, CYP2U1, RFC4, HADHB, KMT2B, KDM6B, GNB2, ERLIN1, CRPPA, TPM3, SYNE2, FDXR, PI4KA, SGCG, RTN2, MYPN, JKAMP, RAI1, SPTBN1, POMT1, TRMT2B, UGGT1, DMD, BICD2,
SBF2, ALS2, CAPN3, LMNA, GJB1, LTBP3, ALDH18A1, KIDINS220, PSAP, MT-TE, COL12A1, ADAMTSL2, AASS, GFM2, MYH7, EMD, REEP2, TPM2, INPP5K, FHL1, PANK2, MORC2, SORD, KCNA1, DYNC1H1,
VCP, TLK2, FBN1, SIGMAR1, LRSAM1, AIFM1, AP5Z1, SGCA, TNNT1, ARSA, TMEM43, HADHA, SMG8, ATL1, KY, DEAF1, SPTLC2, KDM2B, SYNE1, YY1, BAG3, H4C5

Exact source: HP:0030051
